Organism: Homo sapiens
Source: Enrichr library GO Biological Process 2026
Set type: genes annotated to a Gene Ontology biological process
Resource: http://www.geneontology.org/

Genes (18):
LILRB1, STC1, PLN, PACSIN3, PXK, NOS1, NEDD4, CAV3, CASQ2, B2M, HTR1B, PTK2B, ADRA2A, ACTN2, LILRB2, INPP5K, WNK4, WNK1

Set: Negative Regulation of Monoatomic Ion Transport (GO:0043271)
